ZNF567 (zinc finger protein 567)
Homo sapiens, ChEA3 tissue library, lung

Content: genes co-expressed with the factor in samples of this tissue

Co-expressed genes (300):
RFX4, IZUMO2, RP11-804M7.1, CMB9-22P13.1, SPATS2, P2RY11, GNAI3, CELP, TCEAL3, ZNF350, RPL30P15, CTC-425K20.1, RPL26P19, RP11-648O15.1, RPL21P42, RP11-367G18.2, THAP3, DYNLL1P7, RPL21P66, KCNN1, ZNF461, FAM153CP, RP11-680E19.1, RP11-203F10.6, TIMM23B,
RP11-390M11.1, CTD-2550O8.5, RPS15AP11, FAM227B, GPR82, CEP76, AC004953.1, RP11-461G12.2, BTBD10P1, C12orf43, LYRM2, RWDD4P1, PTGR2, ZNF616, LRWD1, UBE2V2, HVCN1, CLIC4P1, IZUMO1, RPL30P14, RP11-23E10.4, RCL1, ABHD18, CTD-3214H19.12, HACE1,
CA14, ZDHHC24, AC009302.2, ZNF430, ZNF90, ACTA1, TFB1M, PCDHB9, ZGRF1, RP11-290O12.1, ZNF791, NUDT17, GMEB1, MRPL47, RP11-737O24.3, NUFIP1P1, FLJ42102, PPEF1, SAG, RP11-1016B18.1, SREK1IP1, EID2B, RP1-99E18.2, FMC1, PLA2G2C,
RAB6C, RP11-864N7.2, ATP5MF, TOMM7, PNLIPP1, MTND2P12, AC073065.3, EIF2AK2, CTC-539A10.7, GS1-466O4.5, ZNF630, ZSCAN22, FADS6, DNAJC16, PABPC1P11, RP11-325K19.6, HNRNPDLP3, RP1-60G11.1, IPO7P2, CNDP1, PAICSP1, RP11-358N4.5, IGLVI-42, ATF7IP2, DLGAP5P1,
TSEN15P3, USP9YP17, MMP24OS, RP11-569H17.1, SYNJ2BP, IRAK1BP1, RP11-863N1.4, TRBV5-2, MTCYBP6, BPY2DP, RP11-485B17.12, MTND1P1, RPS27P18, RP11-5C23.4, TRIAP1P1, ZNF814, RP11-31A23.1, IGLV3-31, OR4X7P, MTCYBP9, RP11-567B20.1, RP11-359P18.6, RP11-541G7.4, PNPLA4P1, RP11-281H11.2,
RP11-450H5.3, RP11-373F14.1, AP000457.2, RAB9AP1, RAB9AP3, RP11-108F14.1, GNG5P5, MTCO1P56, RPL35AP12, RPS29P26, ELOCP14, ELOCP7, MTND2P3, RP11-373F14.2, ELOCP5, RP11-25L5.2, RP11-109F19.1, RP4-655C5.7, MTND3P3, RP11-32B5.4, RP11-586K12.5, CTD-2526L21.2, RP1-66C13.1, IGHVIII-5-1, RP11-790L1.3,
RP11-448N11.3, WI2-2221J1.1, RP4-562D20.2, RP11-111A24.1, TSPY16P, RP11-401E14.3, AC009491.1, RP11-160K17.1, RP11-483E23.10, RP11-564H18.1, RP11-552E4.4, RP11-586K12.7, RP11-441G8.1, TSPY21P, RP11-1437A8.7, RP11-23E10.7, RP11-338I24.1, KRTAP19-10P, IGLVVII-41-1, USP9YP24, UBE2V1P10, RP11-1236K1.11, AC010086.5, HMGB1P22, USP9YP22,
CH17-184J24.5, RP13-526J3.1, AC005042.1, AC006499.9, AC008622.1, AC008641.1, AC011380.1, AC012363.1, AC015818.6, AC016734.1, AC018902.1, AC022210.1, AC026449.1, AC055866.1, AC063956.1, AC063956.2, AC069499.1, AC073130.2, AC104581.1, AC105009.1, AL049872.1, AL135842.1, AL138751.1, AL158839.1, AL356135.1,
AP001888.1, CH17-184J24.2, CH17-184J24.3, CH17-184J24.4, CH17-220P3.1, CH17-220P3.2, CH17-220P3.3, CR759815.1, CR847794.1, GU182354.3, GU182354.5, GU182358.3, IGHD1-1, IGHD1-14, IGHD1-20, IGHD1-26, IGHD1-7, IGHD1OR15-1A, IGHD1OR15-1B, IGHD2-21, IGHD4-11, IGHD4-17, IGHD4-23, IGHD4-4, IGHD4OR15-4A,
IGHD4OR15-4B, IGHD5-12, IGHD5-18, IGHD5-24, IGHD5-5, IGHD5OR15-5A, IGHD5OR15-5B, IGHD6-13, IGHD6-19, IGHD6-25, IGHD6-6, IGHD7-27, IGHVIII-22-2, NMTRS-TGA3-1, RP1-66C13.2, RP11-1437A8.2, RP11-145M9.2, RP11-147B8.3, RP11-157B13.10, RP11-23E10.5, RP11-324E6.8, RP11-453N3.7, RP11-467N20.8, RP11-468N14.8, RP6-166C19.17,
RP6-166C19.18, RP6-166C19.20, RP6-166C19.23, TRBD1, TRDD1, TRDD2, TRDD3, TRIM60P10Y, WI2-1043J20.1, RP11-483E23.12, RP11-536P16.11, IGHVIII-67-3, IGHD2OR15-2A, IGHD2OR15-2B, RP5-1114G22.1, IGLVVI-22-1, CYP3A137P, RP11-157B13.1, RP11-157B13.14, RP11-296L20.1, RP11-395E19.5, CTD-3216D2.4, RP5-1014O16.9, RP11-139F9.1, SLC25A33,
CDH7, KRTAP9-10P, RP11-344N17.13, CTC-258N23.3, IGHD3OR15-3A, IGHD3OR15-3B, RP11-733D4.2, MRPL57P1, AC097463.2, CHEK2P4, AC010154.2, CTD-2579N5.4, FXYD6P3, IGLVIV-66-1, RP1-37N7.7, ELOCP13, MRPS18BP1, RP11-213N20.1, RP11-809F4.4, SNRPGP7, RP11-17E15.1, RP11-435I10.6, AC126407.1, RP11-543F8.3, OR7G15P
